Organism: Homo sapiens
Source: Probes & Drugs

Targets (4):
- DRD1 (dopamine receptor D1): biochemical pActivity 4.47
- DRD2 (dopamine receptor D2): cellular pActivity 5.04
- DRD3 (dopamine receptor D3): cellular pActivity 4.82
- DRD4 (dopamine receptor D4): cellular pActivity 5.96

Compound: PD179527
